# thiamine diphosphokinase activity

Organism: Gallus gallus
Source: Gene Ontology annotations
Aspect: molecular function
Evidence codes: IEA electronic annotation

Catalysis of the reaction: ATP + thiamine = AMP + thiamine diphosphate.

Genes annotated directly (1):
- TPK1 (thiamin pyrophosphokinase 1): enables, IEA

Identifier: GO:0004788
Synonyms: thiamin diphosphokinase activity; thiamin pyrophosphokinase activity; thiamine pyrophosphokinase activity
Parent terms: is a diphosphotransferase activity
